extracellular matrix organization (GO:0030198)
Mus musculus, miEAA, GO Annotations indirect mature

microRNAs (207):
mmu-miR-1b-3p, mmu-miR-124-5p, mmu-miR-30e-5p, mmu-miR-297b-5p, mmu-miR-199a-5p, mmu-miR-29a-3p, mmu-miR-3097-3p, mmu-miR-1907, mmu-miR-669c-3p, mmu-miR-466p-5p, mmu-miR-3062-5p, mmu-miR-495-3p, mmu-miR-129-5p, mmu-miR-702-3p, mmu-miR-296-3p, mmu-let-7e-5p, mmu-miR-2136, mmu-miR-7a-5p, mmu-miR-34b-5p, mmu-miR-466e-3p, mmu-miR-1898, mmu-miR-29b-1-5p, mmu-let-7b-5p, mmu-miR-3071-5p, mmu-miR-150-5p,
mmu-miR-1195, mmu-miR-450b-3p, mmu-miR-466f-3p, mmu-miR-694, mmu-miR-709, mmu-miR-5135, mmu-miR-195a-5p, mmu-miR-5099, mmu-miR-3074-5p, mmu-miR-758-3p, mmu-miR-467f, mmu-miR-3065-5p, mmu-miR-532-5p, mmu-miR-466p-3p, mmu-miR-3085-3p, mmu-miR-1843b-3p, mmu-miR-466k, mmu-miR-337-3p, mmu-miR-381-3p, mmu-miR-712-5p, mmu-miR-16-5p, mmu-miR-132-3p, mmu-miR-501-5p, mmu-miR-1192, mmu-miR-212-3p,
mmu-miR-1188-5p, mmu-miR-26a-5p, mmu-miR-3074-2-3p, mmu-miR-106a-5p, mmu-miR-200a-3p, mmu-miR-695, mmu-miR-669b-5p, mmu-miR-19b-3p, mmu-miR-599, mmu-miR-320-3p, mmu-miR-466i-5p, mmu-miR-329-3p, mmu-miR-136-5p, mmu-miR-466q, mmu-miR-5098, mmu-miR-145a-5p, mmu-miR-149-5p, mmu-miR-204-5p, mmu-miR-125b-5p, mmu-miR-15b-5p, mmu-miR-804, mmu-miR-219a-5p, mmu-miR-3082-5p, mmu-miR-466d-3p, mmu-miR-669f-3p,
mmu-miR-3473b, mmu-miR-692, mmu-miR-1198-5p, mmu-miR-1970, mmu-miR-125b-2-3p, mmu-miR-363-5p, mmu-miR-1843b-5p, mmu-miR-3100-5p, mmu-miR-351-5p, mmu-miR-698-3p, mmu-miR-342-3p, mmu-miR-466f, mmu-miR-340-5p, mmu-miR-546, mmu-miR-1839-5p, mmu-miR-5101, mmu-miR-1896, mmu-miR-466d-5p, mmu-miR-29b-3p, mmu-miR-8106, mmu-miR-344e-3p, mmu-miR-24-3p, mmu-miR-466o-3p, mmu-miR-539-3p, mmu-miR-466b-3p,
mmu-miR-10b-5p, mmu-miR-466e-5p, mmu-miR-223-3p, mmu-miR-202-3p, mmu-miR-1953, mmu-miR-3080-3p, mmu-miR-103-3p, mmu-miR-186-5p, mmu-miR-23b-3p, mmu-miR-140-3p, mmu-miR-181d-5p, mmu-miR-377-3p, mmu-miR-338-5p, mmu-miR-511-3p, mmu-miR-9-5p, mmu-miR-543-3p, mmu-miR-134-5p, mmu-miR-181a-5p, mmu-miR-196a-5p, mmu-miR-466m-3p, mmu-miR-324-3p, mmu-miR-466c-3p, mmu-miR-297a-5p, mmu-miR-21a-5p, mmu-miR-665-3p,
mmu-miR-335-3p, mmu-miR-1897-5p, mmu-miR-31-5p, mmu-miR-15a-5p, mmu-miR-3473c, mmu-miR-3057-5p, mmu-miR-10a-5p, mmu-miR-322-5p, mmu-miR-124-3p, mmu-miR-23a-3p, mmu-miR-135a-5p, mmu-miR-717, mmu-miR-125a-3p, mmu-miR-1a-3p, mmu-miR-5127, mmu-miR-181c-5p, mmu-miR-1187, mmu-miR-706, mmu-miR-374b-5p, mmu-miR-137-3p, mmu-miR-362-5p, mmu-miR-669m-3p, mmu-miR-669e-5p, mmu-miR-3961, mmu-miR-362-3p,
mmu-miR-6902-3p, mmu-miR-17-5p, mmu-miR-466l-5p, mmu-miR-466a-5p, mmu-miR-301b-3p, mmu-miR-202-5p, mmu-miR-3064-3p, mmu-miR-467g, mmu-miR-211-5p, mmu-miR-5126, mmu-miR-297c-5p, mmu-miR-1b-5p, mmu-miR-7b-5p, mmu-miR-541-5p, mmu-miR-1930-5p, mmu-miR-425-5p, mmu-miR-3064-5p, mmu-miR-466i-3p, mmu-miR-1934-5p, mmu-miR-181b-5p, mmu-miR-339-5p, mmu-let-7i-5p, mmu-miR-3083-5p, mmu-miR-1199-5p, mmu-miR-3089-5p,
mmu-miR-206-3p, mmu-miR-27a-3p, mmu-miR-343, mmu-miR-224-5p, mmu-miR-1894-5p, mmu-miR-344d-3p, mmu-miR-135b-5p, mmu-miR-200b-3p, mmu-miR-686, mmu-miR-1897-3p, mmu-miR-590-3p, mmu-miR-128-3p, mmu-miR-1955-3p, mmu-miR-298-5p, mmu-miR-98-5p, mmu-miR-1912-3p, mmu-miR-466f-5p, mmu-miR-3102-3p, mmu-miR-297b-3p, mmu-miR-431-5p, mmu-miR-497a-5p, mmu-miR-374c-5p, mmu-miR-196b-5p, mmu-miR-20a-5p, mmu-miR-466a-3p,
mmu-miR-142a-3p, mmu-miR-141-3p, mmu-miR-19a-3p, mmu-miR-1933-3p, mmu-miR-3093-5p, mmu-miR-139-5p, mmu-miR-410-3p
